Organism: Homo sapiens
Source: GTRD 20.06
Method: at least one ChIP-seq meta-cluster of the factor in the promoter, -1000 to +100 bp from the transcription start site

Bound genes (392):
A1BG-AS1, ABCD3, AC009163.7, AC010319.3, AC027644.3, AC068473.5, AC069213.1, AC087752.3, AC104662.2, AC108134.2, AC110285.6, AC117394.2, AC145285.3, AC245052.1, ACTR6, ACVR1C, ADAMTS7, ADGRB3, ADRA2B, ADSS1, AFDN, AHCYL1, AHDC1, AL035404.2, AMPD3,
ANKRD63, AP000547.3, AP000769.2, APAF1, API5, APPBP2, ARHGEF19, ARL8B, ATG3, ATRN, ATXN2L, B3GLCT, BARHL1, BCAR3, BCAS2, BCL6, BICD2, C11orf68, C11orf71, C21orf91, C8orf88, CA5BP1, CAND1, CAPN12, CARD10,
CASKIN2, CBFB, CCDC138, CCDC63, CCDC7, CDC42, CDC42BPG, CDK13, CFDP1, CHRNB4, CHSY1, CHTF18, CINP, CLCN3, CLK2, CNOT7, COG1, CPEB1, CPEB1-AS1, CRACD, CREBBP, CRYBB2P1, CSGALNACT2, CTDP1, CTDP1-DT,
CTHRC1, CTNNB1, CYB5R4, D2HGDH, DBIL5P, DCBLD1, DECR2, DNAAF3, DNMT3A, DOT1L, DRAP1, DUSP10, DUSP5, ECHDC3, EIF3A, EIF4A3, EIF5, EIF5B, ENO3, ENSG00000228015, ENSG00000229582, ENSG00000230185, ENSG00000238045, ENSG00000242242, ENSG00000255136,
ENSG00000255872, ENSG00000257489, ENSG00000258376, ENSG00000259349, ENSG00000260806, ENSG00000263884, ENSG00000264538, ENSG00000267110, ENSG00000268133, ENSG00000269054, ENSG00000269859, ENSG00000272663, ENSG00000273184, ENSG00000274322, ENSG00000277599, ENSG00000278050, ENSG00000278144, ENSG00000279259, ENSG00000279613, ENSG00000281501, ENSG00000282682, ENTPD8, EOLA1, EOLA1-DT, EOLA2,
EOLA2-DT, EPAS1, ERO1B, ESCO1, ESPN, ETV3, EVL, FABP5P3, FAHD1, FAM53A, FBXW11, FCHSD2, FGFR4, FIGNL1, FKBP1A, FNDC3B, FOSB, FOXA3, FOXJ3, FOXK2, G2E3, GALC, GEMIN4, GIT1, GMPPB,
GNB1, GNB1-DT, GNL3, GPR153, GPR157, GPR160, GPRIN1, GPSM2, GRHL1, GUF1, GUSBP11, HAGH, HES2, HES6, HILPDA, HILPDA-AS1, HSD11B1L, HTR5A, IBA57, IBA57-DT, IFT52, IKBIP, IL11, IMPDH2, ING3,
INTS6L, INTS6L-AS1, IRAK4, ITGB1, JAG1, JUND, KANK1, KANK3, KIF17, KMT2C, KMT5B, KSR1, KXD1, LDHA, LHFPL5, LHPP, LIAS, LINC00466, LINC01558, LINC03021, LRRC27, LSR, LTBP4, LZTS3, MAFG,
MALAT1, MAP3K1, MAPK8IP2, MARVELD1, MBTPS2, MCAT, MCRIP2, METTL26, METTL4, MILIP, MIPEPP3, MIR132, MIR212, MIR3188, MIR378D2HG, MIR5188, MIR7-3, MIR7-3HG, MOB4, MRFAP1, MRPL13, MTBP, MTIF3, MTO1, MUTYH,
MVB12A, MYL9, NADK, NBEA, NCOA5, NDC80, NDUFAF6, NEAT1, NECTIN3, NEUROD4, NF2, NIBAN1, NMBR, NMUR1, OPA3, ORC5, OTUD4, PAPOLA, PBRM1, PBX3, PDE4C, PDE8A, PDP1, PFN1, PGBD2,
PGF, PGRMC2, PHF6, PHLDA2, PI4KA, PLEKHF2, PLEKHG4, PLLP, PNPLA3, PNPLA7, POLR1G, POMGNT2, POU3F2, PPM1E, PPP1R13L, PPP1R2, PPP1R21, PRKAR2A, PRKAR2A-AS1, PRKD3, PRKD3-DT, PRMT9, PRRT2, PSMD14, PSMD14-DT,
PSTPIP2, PTGDS, PTPN21, PUS7L, R3HDM2, R3HDM2-DT, RAB33B, RABGAP1, RANBP2, RB1-DT, RBM7, RCAN1, RCL1, RELN, RGS12, RHBDD1, RHPN2, RNA5SP60, RNASEH2A, RNF130, RNF169, RPL14, RPL9, RPS9, RPUSD1,
RRBP1, RTBDN, RTF2, RTN4RL2, RTRAF, SEPSECS, SEPTIN7, SGPP1, SIGIRR, SLBP, SLC12A2, SLC12A2-DT, SLC25A29, SLC35A5, SLC44A1, SLK, SMIM2-AS1, SNAP25-AS1, SNAP29, SNHG15, SNX12, SOCS2, SPACA9, SPCS2, SPOP,
SRRM2, SRRM2-AS1, STK32C, STUB1, STUB1-DT, STXBP3, SUPT20H, SYMPK, SYNCRIP, SYNM, TACC1, TAMM41, TANGO2, TENT5A, TENT5B, TES, TFEB, THOC1, THRAP3, TMEM161B, TMEM161B-DT, TMEM168, TMEM250, TOE1, TP53INP1,
TPTEP1, TRAPPC2B, TRIM33, TRIM47, TRIM58, TSEN54, TUBB6, TULP4, TXNDC9, TXNL4A, UBB, UBC, UBE2E2, UBE2E2-DT, UBE2I, UBE2V2, UBE3C, UBR7, USP3, USP46, VAPB, VIM, VPS16, VPS37A, VRK3,
WDR45B, WNT1, WRNIP1, XRRA1, YTHDC1, YTHDC2, Y_RNA, Z98752.4, ZNF264, ZNF396, ZNF473, ZNF540, ZNF547, ZNF571, ZNF628, ZNF711, ZNRF2

Factor: NCOA6 (nuclear receptor coactivator 6)
